Gene set: LEVODOPA
Species: Homo sapiens
Database: Harmonizome dataset DGIdb Drug Targets 2026
Link: https://dgidb.org/results?searchType=drug&searchTerms=LEVODOPA
Set type: drug
Association: protein-drug associations by data aggregation and curation
Measurement: association by data aggregation

Genes (35):
- GPR143 (G protein-coupled receptor 143)
- MT-CO1 (mitochondrially encoded cytochrome c oxidase I)
- DLG4 (discs large MAGUK scaffold protein 4)
- DBH (dopamine beta-hydroxylase)
- NR4A1 (nuclear receptor subfamily 4 group A member 1)
- IL15 (interleukin 15)
- SLC22A1 (solute carrier family 22 member 1)
- ADA (adenosine deaminase)
- MAOB (monoamine oxidase B)
- DRD3 (dopamine receptor D3)
- BAX (BCL2 associated X, apoptosis regulator)
- TRPV1 (transient receptor potential cation channel subfamily V member 1)
- SLC6A3 (solute carrier family 6 member 3)
- AGTR1 (angiotensin II receptor type 1)
- DRD5 (dopamine receptor D5)
- BDNF (brain derived neurotrophic factor)
- ADORA2A (adenosine A2a receptor)
- DRD1 (dopamine receptor D1)
- DRD2 (dopamine receptor D2)
- DRD4 (dopamine receptor D4)
- WRN (WRN RecQ like helicase)
- MAPK1 (mitogen-activated protein kinase 1)
- BLM (BLM RecQ like helicase)
- MPHOSPH8 (M-phase phosphoprotein 8)
- RECQL (RecQ like helicase)
- POLH (DNA polymerase eta)
- APEX1 (apurinic/apyrimidinic endodeoxyribonuclease 1)
- CBX1 (chromobox 1)
- FEN1 (flap structure-specific endonuclease 1)
- POLI (DNA polymerase iota)
- POLK (DNA polymerase kappa)
- KDM4E (lysine demethylase 4E)
- HSD17B10 (hydroxysteroid 17-beta dehydrogenase 10)
- KDM4A (lysine demethylase 4A)
- EHMT2 (euchromatic histone lysine methyltransferase 2)
